rod photoreceptor phosphodiesterase 6 complex
Macaca mulatta, Gene Ontology annotations

A heterotetrameric cGMP phosphodiesterase complex found in the disc membranes of rod photoreceptor outer segments. It consists of two catalytic subunits, PDE6A and PDE6B, and two inhibitory gamma-subunits, PDE6G. In response to activation by transducin, the complex hydrolyzes cyclic GMP, thereby mediating the light-induced closure of cGMP-gated ion channels during rod phototransduction.

Identifier: GO:7770030
Synonyms: rod PDE6 complex; rod photoreceptor PDE6 complex
Parent terms: is a membrane protein complex; part of rod photoreceptor disc membrane
Aspect: cellular component
Evidence codes: IEA electronic annotation

Genes annotated directly (2):
- PDE6A (phosphodiesterase 6A): part of, IEA
- PDE6B (phosphodiesterase 6B): part of, IEA
